Organism: Homo sapiens
Source: DrugCentral

Targets (10):
- STAT3 (signal transducer and activator of transcription 3): pIC50 6.15; transcription factor
- FXYD2 (FXYD domain containing ion transport regulator 2): pIC50 8.1; transporter
- ATP1A1 (ATPase Na+/K+ transporting subunit alpha 1): inhibitor; mechanism of action; transporter
- ATP1B3 (ATPase Na+/K+ transporting subunit beta 3): pIC50 8.1; transporter
- ATP1B1 (ATPase Na+/K+ transporting subunit beta 1): pIC50 8.1; transporter
- ATP1B2 (ATPase Na+/K+ transporting subunit beta 2): pIC50 8.1; transporter
- ATP1A2 (ATPase Na+/K+ transporting subunit alpha 2): pIC50 8.1; transporter
- KCNH2 (potassium voltage-gated channel subfamily H member 2): pIC50 4.857; ion channel
- ATP1A4 (ATPase Na+/K+ transporting subunit alpha 4): pIC50 8.1; transporter
- ATP1A3 (ATPase Na+/K+ transporting subunit alpha 3): pIC50 8.1; transporter

Compound: digitoxin
